mmu-miR-540-5p
Mus musculus, RegNetwork

Targets (209):
Nrxn3, Synpo, C2cd2l, Mdga1, Crtac1, H13, Fam20b, Ttc17, Ctc1, Trpm8, Cd34, Barx1, Ptafr, Cacnb4, Dvl2, Gm815, Tmem198, Champ1, Srgap3, Asprv1, Scn10a, Plet1, Celf6, Eml1, Myh10,
Snx17, Dlgap1, Fkbp15, Gpatch2, Glis3, Syde1, Mttp, Cops2, Psmd7, Tlx1, Mocs1, Smox, Llgl2, Atg9a, Slc2a3, Anxa2, Pcx, Grm1, Tmem115, Saraf, Ppm1h, Fosl2, Ypel2, Stx1b, Ncoa1,
Lypd6b, Mtmr11, Szrd1, Arhgap26, Plch1, Atp13a1, Defb20, Igsf9, Adra1b, Slc35f1, Btg1, Ubxn1, Slc30a3, Ints15, Tnfrsf12a, Rab24, Spdya, Rab5if, Sp2, Chd4, Sigmar1, Pdgfrb, Crispld1, Atxn10, Gprc5c,
Septin8, Irf1, Sstr1, Ctdspl2, Pomgnt1, Zfp113, Actl11, Cul4b, Cyp46a1, Terf2, Elapor1, Mier1, Cacna1s, Tshz1, Mlf2, Taco1, Gjb6, Sh3tc2, Xpo1, Sema4a, Pafah2, Akap10, Grhl2, Plekhh3, Mindy2,
Pgghg, Kcnh1, Sofu1, Otoa, Abcf2, Slc9a6, Kat6b, Snx12, Rtkn, Usp21, Parva, Nrl, Rtraf, Rps6kc1, Mettl8, Myf6, Cep128, Slc1a3, Tnfrsf25, Tardbp, Cldn19, Emd, Os9, Elk1, S100a10,
Prnp, Bcl7c, Bclaf1, Pogz, Tmem98, Pde2a, Sox11, Tspan3, Irf2bp2, Coro2b, Dctn2, Lrrtm4, Porcn, Serpinf2, Kcnd2, Rbm14, Dclk1, Gja4, Ptms, Dyrk1b, Usp19, Atat1, Trim8, Prpf19, Zfhx4,
Irs1, Senp3, Bpifb6, Jade2, Dnaja1, Qrich1, Plce1, Pacs2, Sema7a, Eras, Sqor, Smim41, Mcl1, Hsf5, Plxna2, Ntf3, Dclk3, Zswim8, Gmnc, Ckap2l, Mup21, Foxn3, Sh2b1, Bhmt, Parp16,
Capzb, Unc5a, Rxrg, Efna4, Mix23, Ormdl3, Pigb, Sbk1, Mapk10, Myod1, Cib1, Wap, Nol4l, Kptn, Nlrp4c, Sh3kbp1, Map3k11, Ssr2, Htra1, Bnipl, Dcaf1, Tbl1xr1, Mamstr, Hoxa5, Il24,
Onecut2, Tpm2, Laptm5, Pah, Zfp511, Tppp3, Serinc4, Setd1a, Ctbp1
